Organism: Homo sapiens
Source: Harmonizome dataset DisGeNET Gene-Disease Associations
Set type: disease
Association: gene-disease associations curated from genetic association studies
Measurement: genetic association by data aggregation from genome-wide association and other genetic association studies

Genes (9):
- BGLAP (bone gamma-carboxyglutamate protein)
- HDAC5 (histone deacetylase 5)
- IAPP (islet amyloid polypeptide)
- IL6 (interleukin 6)
- LEP (leptin)
- LEPR (leptin receptor)
- MAP4K4 (mitogen-activated protein kinase kinase kinase kinase 4)
- MC4R (melanocortin 4 receptor)
- POMC (proopiomelanocortin)

Set: Leptin Receptor Deficiency
Link: https://www.disgenet.org/browser/0/1/0/C3554225
